nuclear membrane fusion involved in karyogamy
Candida albicans SC5314, Gene Ontology annotations

The joining of 2 or more lipid bilayer membranes that surround the nucleus during the creation of a single nucleus from multiple nuclei.

Identifier: GO:0048288
Parent terms: is a nuclear membrane fusion; part of karyogamy
Aspect: biological process
Evidence codes: IBA biological aspect of ancestor; IEA electronic annotation; IMP mutant phenotype

Genes annotated directly (3):
- C6_01020W_A: acts upstream of or within, IEA
- KAR3 (Kar3p): acts upstream of or within, IMP PMID:15686553
- KAR5 (Kar5p): acts upstream of or within, IEA | involved in, IBA
